# PMC4178909 F1

Organism: Homo sapiens
Source: Enrichr library PFOCR Pathways 2023
Set type: genes read from a pathway figure of a published paper
Resource: https://pfocr.wikipathways.org/

Genes (9):
CUL2, CUL5, ELOB, ELOC, PDK1, PFKL, RBX1, RBX1-PS, VHL

Study: PMC4178909
